# positive regulation of antibacterial peptide biosynthetic process

Organism: Drosophila melanogaster
Source: Gene Ontology annotations
Aspect: biological process
Evidence codes: IDA direct assay; IEP expression pattern; IGI genetic interaction; IMP mutant phenotype; TAS traceable author statement

Any process that activates or increases the frequency, rate, or extent of antibacterial peptide biosynthesis.

Genes annotated directly (22):
- ush (u-shaped): involved in, IMP PMID:20421637
- wisp (wispy): involved in, IMP PMID:20421637
- ac (achaete): involved in, IMP PMID:20421637
- CG4325 (uncharacterized protein): involved in, IMP PMID:20421637
- Dredd (Death related ced-3/Nedd2-like caspase): involved in, TAS PMID:11139276
- IKKbeta (I-kappaB kinase beta): involved in, IDA PMID:10636911; IMP PMID:9510254
- Spt6 (Spt6): involved in, IMP PMID:20421637
- MED25 (Mediator complex subunit 25): involved in, IMP PMID:20421637
- Rel (Relish): involved in, IMP PMID:10619029; IMP PMID:23613578; IEP PMID:8816802; IMP PMID:9510254
- psh (persephone): involved in, IMP PMID:29211760
- Ptip (PAX transcription activation domain interacting protein): involved in, IMP PMID:20421637
- smog (smog): involved in, IMP PMID:20421637
- Tak1 (TGF-beta activated kinase 1): involved in, TAS PMID:15032585
- sphe (spheroide): involved in, IMP PMID:29211760
- pnr (pannier): involved in, IMP PMID:20421637
- Gprk2 (G protein-coupled receptor kinase 2): involved in, IMP PMID:20421637
- Parp1 (Poly-(ADP-ribose) polymerase 1): involved in, IMP PMID:12543974
- grass (Gram-positive Specific Serine protease): involved in, IGI with sphe PMID:29211760
- PGRP-LC (Peptidoglycan recognition protein LC): involved in, IMP PMID:11872802
- key (kenny): involved in, IMP PMID:11017107
- Fadd (Fas-associated death domain): involved in, TAS PMID:15032585
- imd (immune deficiency): involved in, IMP PMID:10369678; IMP PMID:9510254

Further genes annotated to more specific terms (9):
Diap2, Dro, kay, lola, PGRP-SA, SPE, spz, Tab2, velo

Identifier: GO:0006963
Synonyms: antibacterial peptide induction; antibacterial polypeptide induction; up regulation of antibacterial peptide biosynthetic process; up-regulation of antibacterial peptide biosynthetic process; upregulation of antibacterial peptide biosynthetic process
Parent terms: is a positive regulation of antibacterial peptide production; is a positive regulation of antimicrobial peptide biosynthetic process; is a regulation of antibacterial peptide biosynthetic process
Regulates: positively regulates antibacterial peptide biosynthetic process
Child terms with annotated genes: positive regulation of biosynthetic process of antibacterial peptides active against Gram-negative bacteria (10); positive regulation of biosynthetic process of antibacterial peptides active against Gram-positive bacteria (3)
